PD228399
Homo sapiens, Probes & Drugs

Targets (6):
- TGR: biochemical pActivity 4.8
- LMNA (lamin A/C): biochemical pActivity 4.45
- HTT (huntingtin): biochemical pActivity 4.65
- MAPT (microtubule associated protein tau): biochemical pActivity 4.6
- RORC (RAR related orphan receptor C): biochemical pActivity 4.45
- ALDH1A1 (aldehyde dehydrogenase 1 family member A1): biochemical pActivity 4.9
